# regulation of neuromuscular junction development (GO:1904396)

Organism: Caenorhabditis elegans
Source: WormEnrichr library GO Biological Process GeneRIF Predicted zscore
Set type: genes predicted for the term from their co-expression with genes already linked to it

Genes (200):
abts-3, aex-3, apa-2, B0198.3, bug-1, C03H5.6, camt-1, ccb-1, cdh-1, cdka-1, cest-19, cfi-1, che-3, ckr-2, cla-1, cmk-1, cpna-5, ctbp-1, daf-5, dep-1, dgk-1, dgk-3, dgk-5, DH11.5, dip-2,
dkf-2, dmsr-8, dnbp-1, dop-5, dop-6, dyc-1, dyn-1, dys-1, eat-4, eat-6, egl-10, egl-19, egl-2, egl-8, exc-7, F10E7.9, F19C6.3, F28E10.1, F32B5.7, F54C8.6, feh-1, fln-2, fmil-1, frm-3, frm-8,
gap-1, gar-2, gbb-1, gbb-2, gfrl-1, glb-25, gogo-1, gpa-7, gpb-1, gpcp-1, grk-2, H10E21.5, H11E01.3, hda-4, hif-1, ida-1, ilcr-1, inx-1, jac-1, jip-1, jnk-1, jph-1, K05F1.6, K09F5.6, kcc-2,
kcnl-2, kin-1, kin-2, klp-4, kvs-3, lad-2, lec-3, lev-10, lfi-1, lgc-39, lin-14, lin-59, mapk-15, marc-5, max-1, mca-3, mfsd-6, mgl-2, mgl-3, mig-38, mig-39, mpz-1, nca-2, ncx-4, nep-11,
nep-2, nep-21, nkb-1, nlg-1, nlr-1, nrsn-1, nrx-1, olrn-1, par-1, pde-1, pde-3, pdfr-1, pitp-1, pkc-1, plc-1, plx-1, plx-2, prhg-1, ptl-1, ptp-1, ptp-3, qui-1, R10F2.5, rab-3, rbc-1,
rbc-2, rbf-1, rga-9, rgs-6, rhgf-1, rig-3, rimb-1, rpi-2, rpm-1, rpy-1, sad-1, seb-3, shl-1, shn-1, sipa-1, slo-1, sma-9, spc-1, syd-1, syg-1, T04C9.1, T23F2.2, T28D6.4, tax-6, tba-5,
tbc-17, ten-1, tln-1, tmc-1, tom-1, tpa-1, trk-1, trp-2, tub-2, twk-2, twk-39, ubc-17, unc-1, unc-10, unc-103, unc-104, unc-13, unc-16, unc-18, unc-2, unc-26, unc-31, unc-33, unc-36, unc-41,
unc-44, unc-53, unc-58, unc-68, unc-70, unc-73, unc-77, unc-79, unc-80, vab-1, vab-10, vps-50, W05H12.1, wdfy-3, Y39G10AR.11, Y43F8C.3, Y50D7A.8, Y54G2A.26, Y64G10A.7, zag-1, zfh-2, zfp-1, ZK265.7, ZK287.1, zoo-1
